# TG(20:3(5Z,8Z,11Z)/20:5(5Z,8Z,11Z,14Z,17Z)/20:4(5Z,8Z,11Z,14Z))

Organism: Homo sapiens
Source: Harmonizome dataset HMDB Metabolites of Enzymes
Set type: metabolite
Association: protein-metabolite associations by manual literature curation
Measurement: association by literature curation

Genes (34):
APOA1, APOA4, APOA5, APOB, APOC3, APOE, CD36, CEL, CES1, CETP, CPT1A, CPT1B, CPT2, DGAT1, DGAT2, LIPA, LIPC, LIPE, LIPF, LIPG, LPL, MGLL, MOGAT1, MOGAT2, MOGAT3,
MTTP, P4HB, PLB1, PNLIP, PNLIPRP1, PNLIPRP2, PNPLA3, PNPLA4, SLC27A1

Link: http://www.hmdb.ca/metabolites/HMDB51344
